Telangiectasia of the skin
Homo sapiens, Enrichr library DisGeNET

Set type: genes associated with a disease
Resource: https://www.disgenet.org

Genes (45):
ACVRL1, ANTXR2, ATM, CAV1, CCN2, CCR6, COL3A1, COL5A1, CTC1, CYLD, DDB2, DKC1, ENG, ERCC2, ERCC3, ERCC4, ERCC5, FERMT1, GDF2, GLA, HLA-DRB1, IKBKG, IRF5, KIAA0319L, LBR,
LMNA, NAGA, NHP2, NOP10, PARN, PIK3CA, PORCN, RASA1, RTEL1, SLC2A10, SMAD4, TERC, TERT, TINF2, USB1, VHL, WRAP53, WRN, XPA, XPC
